Organism: Caenorhabditis elegans
Source: Alliance of Genome Resources disease annotations
Evidence codes: IEA electronic annotation

Associated genes (2):
- nex-3 (Annexin): marker via orthology, IEA based on ANXA1 (Hsa)
- sca-1 (Calcium-transporting ATPase): implicated via orthology, IEA based on ATP2A2 (Hsa), Atp2a2 (Mmu)

Further genes annotated to more specific terms (3):
gna-1, gna-2, Y56A3A.2

Disease: keratosis follicularis
An autosomal dominantly inherited skin disorder characterized by warty malodorous papules that coalesce into plaques. It is caused by mutations in the ATP2A2 gene encoding SERCA2 protein, one of the SARCOPLASMIC RETICULUM CALCIUM-TRANSPORTING ATPASES. The condition is similar, clinically and histologically, to BENIGN FAMILIAL PEMPHIGUS, another autosomal dominant skin disorder. Both diseases have defective calcium pumps (CALCIUM-TRANSPORTING ATPASES) and unstable desmosomal adhesion junctions (DESMOSOMES) between KERATINOCYTES.
Identifier: DOID:2734
Synonyms: acantholytic dyskeratotic epidermal nevi; Acantholytic Dyskeratotic Epidermal Nevus; DAR; Darier's Disease; Darier disease; Dariers Disease
Parent terms: is a keratosis; is a Genetic Skin Diseases
Child terms with annotated genes: keratosis follicularis spinulosa decalvans (3)
